# acyltransferase activity

Organism: Caenorhabditis elegans
Source: Gene Ontology annotations
Aspect: molecular function
Further genes annotated only to more specific terms: 329
Evidence codes: IBA biological aspect of ancestor; IEA electronic annotation; IMP mutant phenotype

Catalysis of the transfer of an acyl group from one compound (donor) to another (acceptor).

Genes annotated directly (3):
- bus-18 (Lysophosphatidylinositol acyltransferase 10): enables, IMP PMID:20668164; IEA; IBA
- mboa-3 (MBOAT family protein): enables, IBA
- mboa-4 (Membrane Bound O-Acyl transferase, MBOAT): enables, IBA

Genes annotated directly: enables, IEA (48):
pigw-1 dlst-1 F41E7.6 acl-4 dhhc-2 acl-2 cpt-4 acl-1 acl-3 spe-21 kat-1 cpt-6 dhhc-7 acaa-2 cha-1 acl-6 Y38C1AA.1 dhhc-10 T02G5.7 dhhc-9 F32H2.6 cpt-2 dlat-1 M79.2 T20B3.1
pks-1 acl-5 dhhc-1 dhhc-3 fasn-1 dhhc-6 dhhc-12 cpt-3 W03F9.4 F10G8.9 dlat-2 cpt-5 cpt-1 dhhc-13 acl-7 dhhc-8 F44B9.5 dbt-1 dhhc-11 hadb-1 B0395.3 dhhc-14 hmgs-1

Genes annotated directly: enables, IEA; IBA (7):
- daf-22 (Non-specific lipid-transfer protein-like 2)
- acl-8 (Phospholipid/glycerol acyltransferase domain-containing protein)
- acl-12 (Putative 1-acyl-sn-glycerol-3-phosphate acyltransferase acl-12)
- acl-13 (Acyltransferase C-terminal domain-containing protein;Phospholipid/glycerol acyltransferase domain-containing protein)
- acl-11 (Phospholipid/glycerol acyltransferase domain-containing protein)
- acl-9 (Phospholipid/glycerol acyltransferase domain-containing protein)
- acl-14 (Phospholipid/glycerol acyltransferase domain-containing protein)

Identifier: GO:0016746
Synonyms: transferase activity, transferring acyl groups
Parent terms: is a transferase activity
Child terms with annotated genes: acyltransferase activity, transferring groups other than amino-acyl groups (203); aminoacyltransferase activity (167); acyltransferase activity, acyl groups converted into alkyl on transfer (6); amino acid acyltransferase activity (6)
